Organism: Caenorhabditis elegans
Source: Gene Ontology annotations
Aspect: molecular function
Evidence codes: IBA biological aspect of ancestor; IEA electronic annotation; ISS sequence or structural similarity; NAS non-traceable author statement

Genes annotated directly (3):
- adh-5: enables, NAS PMID:7608988; IEA; ISS; IBA
- dhs-16: enables, IEA
- dhs-3 (Protein dhs-3): enables, IEA

Genes annotated directly: enables, IEA; IBA (4):
- D2063.1
- adh-1
- hphd-1 (Hydroxyacid-oxoacid transhydrogenase, mitochondrial)
- sodh-2

Further genes annotated to more specific terms (2):
R04B5.6, R04B5.5

GO term: alcohol dehydrogenase (NAD+) activity
Catalysis of the reaction: an alcohol + NAD+ = an aldehyde or ketone + NADH + H+.
Identifier: GO:0004022
Synonyms: aldo-keto reductase (NAD) activity
Parent terms: is a alcohol dehydrogenase [NAD(P)+] activity
Child terms with annotated genes: L-iditol 2-dehydrogenase (NAD+) activity (2)
